Organism: Homo sapiens
Source: Enrichr library DisGeNET
Set type: genes associated with a disease
Resource: https://www.disgenet.org

Genes (21):
- CTTN (cortactin)
- FHIT (fragile histidine triad diadenosine triphosphatase)
- PIK3CA (phosphatidylinositol-4,5-bisphosphate 3-kinase catalytic subunit alpha)
- VEGFA (vascular endothelial growth factor A)
- PIK3CD (phosphatidylinositol-4,5-bisphosphate 3-kinase catalytic subunit delta)
- SOX2 (SRY-box transcription factor 2)
- KIT (KIT proto-oncogene, receptor tyrosine kinase)
- MYBL1 (MYB proto-oncogene like 1)
- MYC (MYC proto-oncogene, bHLH transcription factor)
- LONP1 (lon peptidase 1, mitochondrial)
- NFIB (nuclear factor I B)
- WWOX (WW domain containing oxidoreductase)
- PIK3CB (phosphatidylinositol-4,5-bisphosphate 3-kinase catalytic subunit beta)
- CCND1 (cyclin D1)
- PIM1 (Pim-1 proto-oncogene, serine/threonine kinase)
- RUNX3 (RUNX family transcription factor 3)
- MET (MET proto-oncogene, receptor tyrosine kinase)
- SFN (stratifin)
- PIK3CG (phosphatidylinositol-4,5-bisphosphate 3-kinase catalytic subunit gamma)
- MTOR (mechanistic target of rapamycin kinase)
- MYB (MYB proto-oncogene, transcription factor)

Gene set: Adenoid cystic carcinoma of salivary gland
